Organism: Homo sapiens
Source: miEAA, miRTarBase mature

microRNAs (38):
- hsa-miR-624-3p
- hsa-miR-4430
- hsa-miR-204-5p
- hsa-miR-1236-3p
- hsa-miR-6881-3p
- hsa-miR-3183
- hsa-miR-3614-5p
- hsa-miR-6879-3p
- hsa-miR-3652
- hsa-miR-6511a-3p
- hsa-miR-6832-3p
- hsa-miR-122-5p
- hsa-miR-6499-3p
- hsa-miR-145-5p
- hsa-miR-766-3p
- hsa-miR-6511b-3p
- hsa-miR-4446-5p
- hsa-miR-7111-3p
- hsa-miR-3119
- hsa-miR-3135b
- hsa-miR-3925-3p
- hsa-miR-6773-3p
- hsa-miR-4723-3p
- hsa-miR-143-5p
- hsa-miR-593-3p
- hsa-miR-5006-3p
- hsa-miR-623
- hsa-miR-6769b-3p
- hsa-miR-197-3p
- hsa-miR-3124-3p
- hsa-miR-3650
- hsa-miR-877-3p
- hsa-miR-211-5p
- hsa-miR-215-3p
- hsa-miR-6780a-3p
- hsa-miR-504-3p
- hsa-miR-5698
- hsa-miR-5195-3p

microRNA set: SLC16A5
